Relations of Homo sapiens ST3GAL3 in curated interaction databases, through Pathway Commons

ST3GAL3 interacts with ACTG1 (IntAct/BioGRID/HPRD) [PMID 16169070]; APEX1 (BioGRID) [PMID 28986522]; C6orf120 (BioGRID) [PMID 33961781]; CMKLR1 (BioGRID) [PMID 33961781]; COL1A1 (BioGRID) [PMID 33961781]; DPP9 (IntAct) [PMID 32814053]; GALNT12 (BioGRID) [PMID 33961781]; GPR107 (BioGRID) [PMID 33961781]; HLA-F (BioGRID) [PMID 33961781]; HNRNPH1 (BioGRID) [PMID 26760575]; HNRNPL (BioGRID) [PMID 28611215]; KIR2DL1 (BioGRID) [PMID 33961781]; MAGEB6 (IntAct) [PMID 32814053]; RABEPK (BioGRID) [PMID 33961781]; RPL8 (IntAct/BioGRID/HPRD) [PMID 16169070]; SCAMP2 (IntAct/BioGRID/HPRD) [PMID 16169070]; SEC11A (BioGRID) [PMID 33961781]; SERPINB9 (BioGRID) [PMID 33961781]; SPCS1 (BioGRID) [PMID 33961781]; TIMD4 (BioGRID) [PMID 33961781]; TTR (IntAct/HPRD) [PMID 16169070]; ZBTB5 (IntAct/BioGRID/HPRD) [PMID 16169070].